Organism: Candida albicans SC5314
Source: Candida Genome Database phenotype annotations

Genes whose perturbation gives this phenotype (2):
- KRE9 (Kre9p): null, homozygous diploid, classical genetics PMID:9707560
- NGS1 (Ngs1p): null, homozygous diploid, classical genetics PMID:28348062

Phenotype: utilization of carbon source: decreased (maltose)
Parent terms: is a utilization of carbon source: decreased
